cellular response to amino acid stimulus (GO:0071230)
Drosophila melanogaster, FlyEnrichr library GO Biological Process 2018

Set type: genes annotated to a Gene Ontology biological process

Genes (11):
Gbp1, Ir76b, Lamtor1, Lamtor2, Lamtor3, Lamtor4, Lamtor5, RagA-B, RagC-D, raptor, Sesn
